Organism: Mus musculus
Source: miEAA, miRWalk GO mature

microRNAs (5):
- mmu-miR-17-5p
- mmu-miR-301b-3p
- mmu-miR-340-5p
- mmu-miR-7b-5p
- mmu-miR-9-5p

microRNA set: GO0031952 regulation of protein autophosphorylation
